BCL11A (BCL11 transcription factor A)
Homo sapiens, ChEA3 tissue library, upper GI

Content: genes co-expressed with the factor in samples of this tissue

Co-expressed genes (300):
TOMM6, LMO4, GRM4, EMX2, IGDCC3, ZNF100, TCAF2, AP000705.8, FRG1EP, CLDN11, RPL18, ATP6V1F, RP11-38O23.4, NKAIN3, FOXP1, FNIP2, NOVA1, CMB9-22P13.1, PRRG3, SPINK9, CIRSR, RP11-324H7.1, LAMTOR5, CHST12, FAM133B,
CLEC11A, PLCE1, DNAJC8, MCMDC2, GEMIN8, ZNF397, TMEM213, NFIA, MDK, ZDHHC15, FRZB, BICC1, ADH4, KRABD2, C10orf67, MT-CO3, MLLT3, CDH8, LRRC69, SLC13A5, MARCKSL1P2, TPH1, SPATA17, MT-ATP6, ORC6,
ATP5F1D, ZNF70, CNTLN, POU2AF1, ZNHIT1, ATP5MJ, CPEB1, PTN, ZNF815P, TBC1D7, RP11-229P13.2, RNASEH2B, APOOL, NDUFS8, AC008810.1, AL135745.1, ZNG1C, CFDP1, MCPH1, HSPA12B, SAG, ZFP36L1, MTRNR2L12, ZNF414, PCDHB1,
ROMO1, ITGA11, SYT14, CACNA1A, PCDHGA10, SEC61B, DCD, PPP1R27, REX1BD, ZNF26, SHOX, RP11-484L7.1, FGF8, SEM1, TTC19, RIC8B, SELENOH, ASB3, CCNI2, IL5RA, ZNF268, RP11-694O4.1, RP11-628J14.1, PARD6B, KAT7,
CDIN1, RPL3P4, SRGAP1, SLC25A48, SS18L2, UBE2E2, SLC60A2P1, PCDHGA6, RPL27, MED19, RNF214, TUBGCP4, SOX5, SOX11, SNRPD1, JADE1, GEMIN6, RPS13, IGF2BP2, RP11-210N13.1, VIM, RPLP2, SLC3A1, SIX3, HERC2P4,
RPS16, PLEKHA5, SCIN, SLX4IP, MIXL1, MMACHC, ITGAX, TTC39B, OST4, BBS4, RPS5, PLEKHA3, PLD5, ZNF93, RP11-640N20.6, LCMT2, FAU, PTRHD1, NUDCD2, RPS21, USP8, BTNL2, CARD8, ENOX1, DYNC2LI1,
GABBR2, AC109486.1, CTD-2062F14.2, ADGRG4, UBE2W, ARHGEF26, TNRC6B, UQCRH, OSBPL6, DSEL, GTF2IP13, ZNF426, HEPACAM, SRP9, IREB2, KBTBD7, RPS28, PPM1N, WIPF3, MT-ND3, EMP3, COX8A, AC006509.7, PCNX2, RP11-354K4.1,
ZNF527, MRPS33, GBP1P1, TCEAL9, MYOG, GCNT4, RP11-402K9.1, AC022210.2, FAM110B, ATP5ME, NTNG1, NDUFA11, RP11-617J18.1, FADS3, TSHZ2, GRIN2A, RAD51C, RP11-93O17.2, MMS22L, NDUFA6, RPS4XP5, NR6A1, ME2, TRIM41, EFCAB3,
SLITRK4, TTC39C, SPATA4, SSX5, SAP18, HOXB5, EIF5A2, SNTG1, SLC25A45, RRAS, RUNX1T1, DNMT3A, PLAG1, SCYL3, NDUFAF3, GTF2H5, ASGR1, HELLS, MT-ND1, CCDC68, RP11-290O12.1, MSR1, ARID4A, BMPR1B, COX7B,
RIC3, FLRT2, SDC3, ZBTB8B, NPM1P40, TTC7B, ZFHX4, CMSS1, TFDP2, FRG1DP, NAALADL2, GPM6A, STMP1, RAD52, ZNF280B, RPLP1, OR9Q1, DPP6, SNRPD2, RAB33B, RPL5P31, POMC, POLR2L, RP11-458I7.1, KLRD1,
PUS7L, UBE2E3, SLC2A4, PSMB1, IL19, DHFR2, SETD4, DPPA4, RPS20P14, MTND1P22, GRM3, CFHR3, ARID3A, BTBD9, ZFP14, PPARA, HNRNPA1P54, RPS25, TDG, SENP5, RBP1, LMOD3, TPM4P1, HAUS1, CFAP69,
ELOB, NDUFS3, HMGN1P14, PTGR3, ZNF827, RAB40C, SLITRK2, NSRP1, CYP27C1, PDLIM2, POLR2I, MROH8, RP11-325O24.5, TIMM8B, GSTM3, AIRE, AC009060.1, NUPR1, TMBIM4, FIBIN, CPNE5, SINHCAFP3, EEF1A1P31, MLANA, RP11-359H18.2
